L-lysine catabolic process
Arabidopsis thaliana, Gene Ontology annotations

The chemical reactions and pathways resulting in the breakdown of L-lysine.

Identifier: GO:0019477
Synonyms: L-lysine breakdown; L-lysine catabolism; L-lysine degradation
Parent terms: is a amino acid catabolic process; is a proteinogenic amino acid catabolic process
Aspect: biological process
Evidence codes: IBA biological aspect of ancestor; IDA direct assay; IMP mutant phenotype

Genes annotated directly (1):
- AT4G33150 (lysine-ketoglutarate reductase/saccharopine dehydrogenase bifunctional enzyme): acts upstream of or within, IDA PMID:11080311; IMP PMID:11500552 | involved in, IBA
